# receptor metabolic process (GO:0043112)

Organism: Danio rerio
Source: FishEnrichr library GO Biological Process 2018
Set type: genes annotated to a Gene Ontology biological process

Genes (12):
- dnm1a (dynamin 1a)
- dnm1b (dynamin 1b)
- dnm2a (dynamin 2a)
- dnm3a (dynamin 3a)
- pheta2 (PH domain containing endocytic trafficking adaptor 2)
- plekhj1 (pleckstrin homology domain containing J1)
- prkcg (protein kinase C, gamma)
- ramp1 (receptor activity modifying protein 1)
- ramp2 (receptor (G protein-coupled) activity modifying protein 2)
- si:ch211-193c2
- si:ch73-111k22
- si:ch73-193i22
